Organism: Drosophila melanogaster
Source: GTRD 18.06
Method: at least one ChIP-seq meta-cluster of the factor in the promoter, -1000 to +100 bp from the transcription start site

Bound genes (649):
a, Abca3, Abcd3, Abd-B, Ac78C, Acbp1, AcCoAS, Acn, Act5C, Adck1, Adgf-A, Adgf-A2, Adk2, Ae2, Ak3, Alg3, alpha-Man-Ia, amd, amon, amrt, AOX3, Aptx, aralar1, Art3, asRNA:bsAS,
asRNA:CR43481, asRNA:CR43629, asRNA:CR44375, asRNA:CR44512, asRNA:CR44996, asRNA:CR45804, asRNA:CR45928, Atf3, Atg1, ATP8B, B52, bab2, babos, bark, bbg, Bcat, bcd, beat-IIa, Best1, Best2, betaTub97EF, Blimp-1, blot, bnl, boi,
Boot, Brca2, Brf, Btk, bves, Ca-Ma2d, CAH3, CAHbeta, cana, CBP, CenG1A, CG10019, CG10073, CG10413, CG10602, CG10713, CG10877, CG11034, CG11151, CG11247, CG11309, CG1142, CG1146, CG11811, CG11857,
CG11905, CG12017, CG12194, CG12316, CG12643, CG1273, CG13124, CG13390, CG13501, CG13531, CG13887, CG13901, CG13907, CG13921, CG14100, CG14257, CG14304, CG14434, CG14448, CG14535, CG14762, CG14856, CG14965, CG14968, CG15120,
CG15390, CG15431, CG15432, CG15465, CG15747, CG15879, CG1607, CG1635, CG1648, CG16959, CG17294, CG17544, CG17778, CG17786, CG17834, CG17896, CG1792, CG18547, CG18549, CG18622, CG2747, CG2765, CG2865, CG2993, CG3009,
CG30357, CG3104, CG31121, CG31259, CG31522, CG31674, CG31729, CG31743, CG31789, CG31810, CG31886, CG32022, CG32115, CG32137, CG32264, CG32333, CG32369, CG32486, CG32512, CG3253, CG32982, CG33116, CG33169, CG33170, CG3386,
CG34007, CG34033, CG34126, CG34136, CG34353, CG34398, CG3609, CG4049, CG4074, CG4186, CG4199, CG42327, CG42342, CG42353, CG42402, CG42516, CG42637, CG42673, CG42674, CG42699, CG42750, CG4297, CG43295, CG43333, CG43707,
CG4374, CG43740, CG44094, CG4496, CG4497, CG45064, CG45065, CG4586, CG4612, CG46244, CG46321, CG4927, CG5098, CG5112, CG5151, CG5254, CG5335, CG5455, CG5535, CG5541, CG5707, CG5757, CG5805, CG5828, CG5973,
CG6006, CG6511, CG6739, CG6966, CG6983, CG7148, CG7231, CG7408, CG7460, CG7530, CG7542, CG7601, CG7632, CG7675, CG7737, CG7778, CG7841, CG7943, CG7966, CG8001, CG8034, CG8079, CG8180, CG8188, CG8249,
CG8306, CG8892, CG9004, CG9147, CG9628, CG9743, CG9815, CG9921, chb, cher, CHMP2B, chn, chrb, Chro, Cht2, CIA30, cindr, cnc, Con, Corin, cpo, CR43687, CR43688, CrebA, CtsB,
cu, Cyp301a1, Cyp4e2, Cyp6a20, Cyp6a9, Cyp6u1, D2hgdh, dally, dap, Ddr, deltaCOP, Dg, Dgk, dib, dikar, DIP-theta, disco, disco-r, dl, dnc, dnr1, Dop2R, Dpit47, Dpm3, dpr1,
dpr10, dpr11, dpr9, Droj2, Drsl6, Dscam2, Dscam3, Dsp1, dsx-c73A, dup, Dus2, Dys, eEF1alpha1, egr, eIF2Bbeta, eIF6, Eip74EF, Eip75B, Ent2, Ets96B, exp, eys, Faa, FBgn0026370, FBgn0027341,
FBgn0028336, FBgn0036999, FBgn0038341, FBgn0259700, FBgn0260441, FBgn0265191, fbp, Fbw5, Fbxl4, Fbxl7, Fer2LCH, Fer3, Fhos, fkh, fliI, fng, fog, fray, fred, fru, Fur1, Gapdh2, gem, Gfrl, gish,
glec, Gli, Gnpat, goe, gol, Gprk2, Grip, grk, gro, Gs2, GstD1, GstE13, GstO3, Gug, Gyc76C, hdly, hdm, heph, Hers, Hexo2, hid, Hmgs, HmgZ, Hmt4-20, how,
Hpf1, hpo, Hr3, Hr4, Hrb87F, Hrd3, Hsc70-3, Hsp26, Hsp27, Hsp83, htk, htl, Ino80, InR, IntS9, ITP, jim, jing, Jon74E, Jwa, Kah, Kap-alpha3, kay, kn, KP78a,
KP78b, kst, l(1)G0196, l(1)G0320, l(2)gd1, Lac, lace, LanA, Lar, Liprin-beta, Lk6, Lmpt, lncRNA:CR31840, lncRNA:CR42794, lncRNA:CR43126, lncRNA:CR43280, lncRNA:CR43314, lncRNA:CR43493, lncRNA:CR43907, lncRNA:CR44206, lncRNA:CR44312, lncRNA:CR44334, lncRNA:CR44400, lncRNA:CR44506, lncRNA:CR44619,
lncRNA:CR44714, lncRNA:CR44715, lncRNA:CR44717, lncRNA:CR44749, lncRNA:CR44810, lncRNA:CR44845, lncRNA:CR44966, lncRNA:CR44974, lncRNA:CR44978, lncRNA:CR44999, lncRNA:CR45196, lncRNA:CR45265, lncRNA:CR45284, lncRNA:CR45514, lncRNA:CR45668, lncRNA:CR45758, lncRNA:CR46204, lncRNA:CR46322, loco, LpR2, luna, lz, M6, Mad, magu,
mamo, MAPk-Ak2, Mapmodulin, mbl, Mbs, Mco1, MED15, mei-W68, Men, meng, mew, Mfe2, MFS10, mGluR, Mipp1, mir-4978, mir-4981, mir-9374, mir-986, Mkk4, Mmp2, Mnat9, moody, Mpc1, mrj,
MRP, mRpL23, mRpL34, mRpL41, mRpS10, mRpS21, mRpS23, mrt, Msp300, mtgo, Myc, MYPT-75D, nAChRalpha2, Nadk1a, ND-ASHI, nebu, NK7.1, Nopp140, Nplp1, nrm, Nuak, Nup37, Oatp74D, Oct-TyrR, olf413,
org-1, Osi24, Pal1, PAN3, par-1, par-6, path, Pbp49, Pde6, Pdrg1, peb, pes, Pgant5, Pgm1, PGRP-LE, ph-p, PH4alphaEFB, Phyhd1, pic, Piezo, pio, pip, Pits, PKD, Plp,
plum, PNPase, Polr2F, Polr2H, prage, Prx2, Ptp99A, Ptpmeg2, PTPMT1, pum, QC, RabGGTa, Rac2, raw, Rbp6, Rcd2, rdgC, red, Regnase-1, Reph, Reps, rg, rgn, RhoGAP18B, Rift,
Ripalpha, Rme-8, RpL22, RpL23, RpL23A, RpL27, RpL32, RpL7, rpr, RpS10b, RpS15, RpS15Aa, RpS21, RpS27, RpS28b, Rubicon, Sam-S, Samuel, Sans, Sap130, Sar1, Sb, sbb, sca, scaRNA:MeU5-C46,
SCCRO3, scyl, sd, sdk, sds22, sdt, sea, Sema1a, Sema5c, Ser, Sesn, Setd3, sgg, sgll, shep, shot, Shrm, sick, side-IV, simj, skl, SkpA, SLIRP2, sls, sm,
smal, Smg5, SNF4Agamma, Snmp2, Snoo, snoRNA:Me28S-A774a, snoRNA:Me28S-A774b, snoRNA:Me28S-A982a, snoRNA:Me28S-G3255a, snoRNA:Or-aca5, snoRNA:Psi28S-2949, snRNA:U4:38AB, Son, Sox102F, Sox14, SP1173, sp3, spin, Spn42Da, Spn42De, Src42A, SREBP, srp, SrpRbeta, Ssl1,
SsRbeta, Stacl, step, stops, Stt3A, stumps, Svil, tai, tank, Tcs5, Ten-a, Tep4, TfAP-2, TfIIA-S, ths, Top1, tou, TRAM, Trmt6, Trp1, tsh, Ttc19, ttk, tty, tun,
tx, Ufsp1, Ugalt, Ugt302C1, Ugt35A1, Ugt37C2, Uhg4, unc-13, unc-5, Unr, Vps33B, Vps36, Vps39, wb, wit, wor, wrd, wun, wun2, Ykt6, yps, Z600, ZnT41F, zormin

Factor: CG3163 (uncharacterized protein)
